# Secondary Neoplasm

Organism: Homo sapiens
Source: Enrichr library DisGeNET
Set type: genes associated with a disease
Resource: https://www.disgenet.org

Genes (107):
- ACTG2 (actin gamma 2, smooth muscle)
- ALDH3A1 (aldehyde dehydrogenase 3 family member A1)
- ALK (ALK receptor tyrosine kinase)
- AR (androgen receptor)
- ARHGEF1 (Rho guanine nucleotide exchange factor 1)
- ATG5 (autophagy related 5)
- AURKA (aurora kinase A)
- BMI1 (BMI1 proto-oncogene, polycomb ring finger)
- BRAF (B-Raf proto-oncogene, serine/threonine kinase)
- BRMS1 (BRMS1 transcriptional repressor and anoikis regulator)
- BRMS1L (BRMS1 like transcriptional repressor)
- CBLL2 (Cbl proto-oncogene like 2)
- CBX8 (chromobox 8)
- CCDC6 (coiled-coil domain containing 6)
- CD274 (CD274 molecule)
- CDC42 (cell division cycle 42)
- CETN1 (centrin 1)
- CTSK (cathepsin K)
- CTTN (cortactin)
- CXCL12 (C-X-C motif chemokine ligand 12)
- CXCR6 (C-X-C motif chemokine receptor 6)
- CYP2B6 (cytochrome P450 family 2 subfamily B member 6)
- CYP2D6 (cytochrome P450 family 2 subfamily D member 6 (gene/pseudogene))
- CYP3A5 (cytochrome P450 family 3 subfamily A member 5)
- DKK2 (dickkopf Wnt signaling pathway inhibitor 2)
- DNAH8 (dynein axonemal heavy chain 8)
- DNER (delta/notch like EGF repeat containing)
- EGFR (epidermal growth factor receptor)
- EIF2AK3 (eukaryotic translation initiation factor 2 alpha kinase 3)
- ERBB2 (erb-b2 receptor tyrosine kinase 2)
- ESR1 (estrogen receptor 1)
- F9 (coagulation factor IX)
- FOXL2 (forkhead box L2)
- FOXM1 (forkhead box M1)
- FOXP3 (forkhead box P3)
- FUT8 (fucosyltransferase 8)
- GALNT5 (polypeptide N-acetylgalactosaminyltransferase 5)
- GLUL (glutamate-ammonia ligase)
- HAGLR (HOXD antisense growth-associated long non-coding RNA)
- HCN1 (hyperpolarization activated cyclic nucleotide gated potassium channel 1)
- HMGA2 (high mobility group AT-hook 2)
- HOXB7 (homeobox B7)
- HPSE (heparanase)
- IL6 (interleukin 6)
- IL6R (interleukin 6 receptor)
- ITGB3 (integrin subunit beta 3)
- ITK (IL2 inducible T cell kinase)
- KAT2B (lysine acetyltransferase 2B)
- KIF26B (kinesin family member 26B)
- KLF10 (KLF transcription factor 10)
- KLK3 (kallikrein related peptidase 3)
- KLK4 (kallikrein related peptidase 4)
- KLRC4-KLRK1 (KLRC4-KLRK1 readthrough)
- KLRK1 (killer cell lectin like receptor K1)
- LDHA (lactate dehydrogenase A)
- LGALS9 (galectin 9)
- MAP3K7 (mitogen-activated protein kinase kinase kinase 7)
- MDK (midkine)
- MIR141 (microRNA 141)
- MIR196B (microRNA 196b)
- MIR200C (microRNA 200c)
- MIR25 (microRNA 25)
- MIR345 (microRNA 345)
- MIR34A (microRNA 34a)
- MIR885 (microRNA 885)
- MMP10 (matrix metallopeptidase 10)
- MMP2 (matrix metallopeptidase 2)
- MMP9 (matrix metallopeptidase 9)
- MUL1 (mitochondrial E3 ubiquitin protein ligase 1)
- NDRG1 (N-myc downstream regulated 1)
- NME1 (NME/NM23 nucleoside diphosphate kinase 1)
- NPEPPS (aminopeptidase puromycin sensitive)
- NR2C2 (nuclear receptor subfamily 2 group C member 2)
- NRG1 (neuregulin 1)
- NRP2 (neuropilin 2)
- PDCD1 (programmed cell death 1)
- PDGFRA (platelet derived growth factor receptor alpha)
- PF4 (platelet factor 4)
- PIK3CA (phosphatidylinositol-4,5-bisphosphate 3-kinase catalytic subunit alpha)
- PIK3CB (phosphatidylinositol-4,5-bisphosphate 3-kinase catalytic subunit beta)
- PIK3CD (phosphatidylinositol-4,5-bisphosphate 3-kinase catalytic subunit delta)
- PIK3CG (phosphatidylinositol-4,5-bisphosphate 3-kinase catalytic subunit gamma)
- PLAG1 (PLAG1 zinc finger)
- PNPLA2 (patatin like domain 2, triacylglycerol lipase)
- PRKN (parkin RBR E3 ubiquitin protein ligase)
- PROS1 (protein S)
- PSAT1 (phosphoserine aminotransferase 1)
- PTCH1 (patched 1)
- PTPRC (protein tyrosine phosphatase receptor type C)
- RCC2 (regulator of chromosome condensation 2)
- RET (ret proto-oncogene)
- S100A7 (S100 calcium binding protein A7)
- SATB1 (SATB homeobox 1)
- SDF4 (stromal cell derived factor 4)
- SDHB (succinate dehydrogenase complex iron sulfur subunit B)
- SEMA6A (semaphorin 6A)
- SERPINF1 (serpin family F member 1)
- SLC22A3 (solute carrier family 22 member 3)
- SMUG1 (single-strand-selective monofunctional uracil-DNA glycosylase 1)
- STAT3 (signal transducer and activator of transcription 3)
- TAS2R38 (taste 2 receptor member 38)
- TBX1 (T-box transcription factor 1)
- TNF (tumor necrosis factor)
- TOX3 (TOX high mobility group box family member 3)
- TP53 (tumor protein p53)
- UCA1 (urothelial cancer associated 1)
- UGT1A1 (UDP glucuronosyltransferase family 1 member A1)
